microRNA set: positive regulation of cell proliferation involved in outflow tract morphogenesis (GO:1901964)
Species: Homo sapiens
Database: miEAA, GO Annotations indirect mature

microRNAs (1):
hsa-let-7i-5p
